GOMF_CALCIUM_MONOATOMIC_CATION_ANTIPORTER_ACTIVITY
Mus musculus, MSigDB 2026.2.Mm, GO molecular function

calcium:monoatomic cation antiporter activity

Exact source: GO:0015368

Members (14):
Ghitm, Slc8a2, Slc24a2, Slc8a3, Slc24a4, Slc30a1, Tmem65, Slc30a10, Slc8b1, Slc24a5, Slc24a1, Slc8a1, Letm1, Slc24a3
